Disease: agammaglobulinemia 8A
Species: Homo sapiens
Database: Alliance of Genome Resources disease annotations
Description: An agammaglobulinemia that has material basis in heterozygous dominant-negative mutation in the TCF3 gene on chromosome 19p13.
Identifier: DOID:0081140
Synonyms: agammaglobulinemia 8A, autosomal dominant; agammaglobulinemia 8, autosomal dominant; agammaglobulinemia, autosomal dominant, due to TCF3 defect; AGM8A
Parent terms: is a autosomal dominant disease; is a Agammaglobulinemia 8
Evidence codes: IAGP association of genotype and phenotype

Associated genes (1):
- TCF3 (transcription factor 3): implicated, IAGP
